Organism: Homo sapiens
Source: Harmonizome dataset GWASdb SNP-Phenotype Associations
Set type: phenotype
Association: gene-phenotype associations by manual GWAS curation
Measurement: genetic association by data aggregation from genome-wide association and other genetic association studies

Genes (74):
- SLC2A9 (solute carrier family 2 member 9)
- ACKR1 (atypical chemokine receptor 1 (Duffy blood group))
- GGT1 (gamma-glutamyltransferase 1)
- ABCG2 (ATP binding cassette subfamily G member 2 (JR blood group))
- LUC7L (LUC7 like)
- SLC22A12 (solute carrier family 22 member 12)
- NRXN2 (neurexin 2)
- CCND3 (cyclin D3)
- TMPRSS6 (transmembrane serine protease 6)
- G6PD (glucose-6-phosphate dehydrogenase)
- SH2B3 (SH2B adaptor protein 3)
- HFE (homeostatic iron regulator)
- GCKR (glucokinase regulator)
- LIPC (lipase C, hepatic type)
- RCL1 (RNA terminal phosphate cyclase like 1)
- PSMD3 (proteasome 26S subunit, non-ATPase 3)
- ALPL (alkaline phosphatase, biomineralization associated)
- PNPLA3 (patatin like domain 3, 1-acylglycerol-3-phosphate O-acyltransferase)
- GP1BA (glycoprotein Ib platelet subunit alpha)
- MARCHF8 (membrane associated ring-CH-type finger 8)
- AGBL4 (AGBL carboxypeptidase 4)
- GPLD1 (glycosylphosphatidylinositol specific phospholipase D1)
- RELN (reelin)
- ASIC2 (acid sensing ion channel subunit 2)
- CNTLN (centlein)
- THPO (thrombopoietin)
- TLL1 (tolloid like 1)
- PRKAG2 (protein kinase AMP-activated non-catalytic subunit gamma 2)
- SLC14A2 (solute carrier family 14 member 2)
- TNFRSF13B (TNF receptor superfamily member 13B)
- THRB (thyroid hormone receptor beta)
- TIMM23 (translocase of inner mitochondrial membrane 23)
- ALDH2 (aldehyde dehydrogenase 2 family member)
- DOCK7 (dedicator of cytokinesis 7)
- HBA1 (hemoglobin subunit alpha 1)
- DENND4A (DENN domain containing 4A)
- TMEM79 (transmembrane protein 79)
- BRAP (BRCA1 associated protein)
- SAMM50 (SAMM50 sorting and assembly machinery component)
- UBE2L3 (ubiquitin conjugating enzyme E2 L3)
- WDR72 (WD repeat domain 72)
- CDK6 (cyclin dependent kinase 6)
- RPL13A (ribosomal protein L13a)
- RPS11 (ribosomal protein S11)
- XPO7 (exportin 7)
- TERT (telomerase reverse transcriptase)
- LRP2 (LDL receptor related protein 2)
- PRKCE (protein kinase C epsilon)
- ABO (ABO, alpha 1-3-N-acetylgalactosaminyltransferase and alpha 1-3-galactosyltransferase)
- TYMP (thymidine phosphorylase)
- MAML2 (mastermind like transcriptional coactivator 2)
- CCDC162P (coiled-coil domain containing 162, pseudogene)
- TFR2 (transferrin receptor 2)
- CETP (cholesteryl ester transfer protein)
- BAZ1B (bromodomain adjacent to zinc finger domain 1B)
- MMP26 (matrix metallopeptidase 26)
- ITGA4 (integrin subunit alpha 4)
- GALP (galanin like peptide)
- FGFR2 (fibroblast growth factor receptor 2)
- NCAPH2 (non-SMC condensin II complex subunit H2)
- EPO (erythropoietin)
- MMP25 (matrix metallopeptidase 25)
- SLC17A1 (solute carrier family 17 member 1)
- FAM234A (family with sequence similarity 234 member A)
- SLC22A11 (solute carrier family 22 member 11)
- ABCA1 (ATP binding cassette subfamily A member 1)
- GRIK2 (glutamate ionotropic receptor kainate type subunit 2)
- APOC1 (apolipoprotein C1)
- TPM4 (tropomyosin 4)
- ZAN (zonadhesin)
- MYB (MYB proto-oncogene, transcription factor)
- SLC17A3 (solute carrier family 17 member 3)
- TFRC (transferrin receptor)
- SPTA1 (spectrin alpha, erythrocytic 1)

Set: azotemia
An increased concentration of nitrogen compounds in the blood. (Human Phenotype Ontology, HP_0002157)
Link: http://jjwanglab.org/gwasdb/gwasdb2/gwasdb2/go_trait/HP:0002157
